Organism: Homo sapiens
Source: Harmonizome dataset TargetScan Predicted Nonconserved microRNA Targets
Set type: microRNA
Association: target gene-microRNA associations predicted using nonconserved miRNA seed sequences
Measurement: association by computational motif search

Genes (128):
TASOR2, SMARCA5, SYN2, PLRG1, RHOBTB3, ZNF90, ZNF479, CDC25C, FUCA2, LRRC3B, PDZD9, ZNF808, WDR5B, MTCL1, PPP1R2, NR2C1, CEP192, CLDN12, CLSPN, CACNA1D, CD1D, FOXD4L3, FGF9, C2CD2, ZNF682,
MZT1, HSPA1B, FOXD4L6, MGLL, ZNF845, KLHDC1, CLTA, ZNF676, USP9X, PCSK1, XKRYP7, MON2, PSME4, CRIPT, ANKRD46, PLA2G12A, PNO1, XKRY, CNIH4, RNF7, WHAMM, RPEL1, LHCGR, SRSF12, RPE,
SLC13A3, TMTC3, SLC33A1, MNS1, PDE4B, DMXL2, KBTBD12, TKTL2, FBXO3, HAUS3, GPR137C, SLC30A9, RNF126, NHLRC2, FAM218A, GPRASP3, PDE6B, GABRG2, ZNF460, FLNC, PELO, MAGEA8, NSFL1C, CDADC1, TLDC2,
COPG2, HNRNPDL, NFATC2IP, FOXR2, E2F5, CPE, PATE1, USP33, PCGF6, EREG, C16orf78, TSEN34, RSL24D1, RIPPLY3, PDSS2, BMP4, ZNF229, OXR1, BID, DRD1, KRT10, FOXF2, OSBPL3, FBXO22, SMR3A,
TEPSIN, FIGNL1, BACE2, DHX33, ERI2, ACSL1, NBPF3, ZNF558, PCMTD2, ATP1B1, RASSF8, PSMB5, MMAA, UGT2B7, FYRD1, NUPR1, DUXA, ARTN, GOLGA4, USH1C, STX2, ZNF367, DOP1A, RAB11FIP2, ZIC3,
PARPBP, TGM1, EP400

Gene list: hsa-miR-142-3p
Link: http://www.targetscan.org/cgi-bin/targetscan/vert_70/targetscan.cgi?mirg=hsa-miR-142-3p
